# Early Awakening

Organism: Homo sapiens
Source: DisGeNET, curated associations
Class: Mental or Behavioral Dysfunction

Associated genes (4):
- ADORA2A (adenosine A2a receptor): score 0.30; CTD; 1 papers
- GABRB3 (gamma-aminobutyric acid type A receptor subunit beta3): score 0.30; CTD; 1 papers
- LMX1B (LIM homeobox transcription factor 1 beta): score 0.30; CTD; 1 papers
- MEIS1 (Meis homeobox 1): score 0.30; CTD; 1 papers

UMLS: C0541798
